Set: EW-16
Species: Homo sapiens
Database: Harmonizome dataset COSMIC Cell Line Gene CNV Profiles
Set type: cell line
Association: gene-cell line associations by copy number variation of gene across cell lines
Measurement: copy number variation by microarray

Low copy number (5):
LOC100288637 ARHGAP11B ULK4P1 OR52N5 OR52N1
